Relations of Homo sapiens CXADR in curated interaction databases, through Pathway Commons

CXADR interacts with ACBD3 (BioGRID) [PMID 34079125]; ACOT1 (BioGRID) [PMID 22939629]; ACSL3 (BioGRID) [PMID 34079125]; ADCY9 (BioGRID) [PMID 34079125]; ADD1 (BioGRID) [PMID 34079125]; ADD2 (BioGRID) [PMID 34079125]; ADD3 (BioGRID) [PMID 34079125]; ADGRL2 (BioGRID) [PMID 34079125]; AFDN (BioGRID) [PMID 34079125]; AHCY (IntAct) [PMID 28877994]; ALDH3A2 (BioGRID) [PMID 34079125]; AMOT (BioGRID) [PMID 34079125]; ANKLE2 (BioGRID) [PMID 34079125]; ANKRD26 (BioGRID) [PMID 34079125]; ANKRD46 (IntAct/BioGRID) [PMID 32296183]; ANKS6 (BioGRID) [PMID 34079125]; APBB1 (BioGRID) [PMID 34079125]; APBB2 (BioGRID) [PMID 34079125]; ARF1 (BioGRID) [PMID 34079125]; ARF3 (BioGRID) [PMID 35844135]; ARF6 (BioGRID) [PMID 34079125, 35844135]; ARHGAP1 (BioGRID) [PMID 34079125]; ARHGAP32 (BioGRID) [PMID 34079125]; ARHGEF10 (BioGRID) [PMID 34079125]; ARL1 (BioGRID) [PMID 35844135].
CXADR interacts with ARL13B (BioGRID) [PMID 34079125, 35844135]; ARL14 (BioGRID) [PMID 35844135]; ARL4C (BioGRID) [PMID 35844135]; ATG16L1 (BioGRID) [PMID 37689310]; ATP1A1 (BioGRID) [PMID 34079125]; ATP2A2 (BioGRID) [PMID 34079125]; ATP2B1 (BioGRID) [PMID 34079125]; BAIAP2 (BioGRID) [PMID 34079125]; BASP1 (BioGRID) [PMID 34079125]; BRAF (BioGRID) [PMID 34079125]; C11orf52 (BioGRID) [PMID 34079125]; C1orf21 (BioGRID) [PMID 34079125]; CAMLG (BioGRID) [PMID 34079125]; CANX (BioGRID) [PMID 34079125, 35271311]; CASKIN2 (BioGRID) [PMID 34079125]; CAV1 (BioGRID) [PMID 34079125]; CCDC47 (BioGRID) [PMID 34079125]; CCDC8 (BioGRID) [PMID 24711643, 34079125]; CCDC88A (BioGRID) [PMID 34079125]; CD81 (IntAct) [PMID 32900848]; CD9 (IntAct) [PMID 26686862]; CD99 (BioGRID) [PMID 34079125]; CDC42 (BioGRID) [PMID 31871319]; CDC42BPA (BioGRID) [PMID 34079125]; CDC42EP1 (BioGRID) [PMID 34079125].
CXADR interacts with CDCA3 (BioGRID) [PMID 34079125]; CDH1 (BioGRID) [PMID 25468996]; CDK5RAP3 (BioGRID) [PMID 34079125]; CDKAL1 (BioGRID) [PMID 34079125]; CEP89 (BioGRID) [PMID 34079125]; CFTR (IntAct) [PMID 36012204]; CKAP4 (BioGRID) [PMID 34079125]; CKB (BioGRID) [PMID 34079125]; CLCC1 (BioGRID) [PMID 34079125]; CLDN4 (BioGRID) [PMID 36237976]; CNP (BioGRID) [PMID 34079125]; COPB2 (BioGRID) [PMID 34079125]; CPD (BioGRID) [PMID 34079125]; CPNE8 (BioGRID) [PMID 34079125]; CRK (BioGRID) [PMID 34079125]; CTDSPL (IntAct/BioGRID) [PMID 27880917]; CTNND1 (BioGRID) [PMID 34079125]; CTTN (IntAct) [PMID 28877994]; CYB5A (BioGRID) [PMID 34079125]; CYP2S1 (IntAct/BioGRID) [PMID 28514442]; DDRGK1 (BioGRID) [PMID 34079125]; DEPDC1B (BioGRID) [PMID 34079125]; DHCR7 (BioGRID) [PMID 34079125]; DIP2B (BioGRID) [PMID 34079125]; DIRAS3 (BioGRID) [PMID 34079125].
CXADR interacts with DLG1 (BioGRID) [PMID 34079125]; DNAJA2 (BioGRID) [PMID 34079125]; DNAJC5 (BioGRID) [PMID 33957083]; DRG1 (BioGRID) [PMID 34079125]; DSC2 (BioGRID) [PMID 34079125]; DSG2 (BioGRID) [PMID 34079125]; DST (BioGRID) [PMID 34079125]; DZIP1 (BioGRID) [PMID 34079125]; EBAG9 (BioGRID) [PMID 34079125]; EFNB1 (BioGRID) [PMID 34079125]; EFNB2 (BioGRID) [PMID 34079125]; EFR3A (BioGRID) [PMID 34079125]; EFR3B (BioGRID) [PMID 34079125]; EGFR (BioGRID) [PMID 34079125]; EHBP1 (BioGRID) [PMID 34079125]; ELAVL1 (BioGRID) [PMID 19322201]; EMC1 (BioGRID) [PMID 27342126]; EMD (BioGRID) [PMID 34079125]; EPB41L1 (BioGRID) [PMID 34079125]; EPB41L4B (BioGRID) [PMID 34079125]; EPB41L5 (BioGRID) [PMID 34079125]; EPHA2 (BioGRID) [PMID 34079125]; ERBIN (BioGRID) [PMID 34079125]; ESYT1 (BioGRID) [PMID 34079125]; ESYT2 (BioGRID) [PMID 34079125].
CXADR interacts with EWSR1 (IntAct/BioGRID/HPRD) [PMID 16189514]; FAF2 (BioGRID) [PMID 34079125]; FAM131B (BioGRID) [PMID 34079125]; FAM135A (BioGRID) [PMID 34079125]; FAM171A1 (BioGRID) [PMID 34079125]; FAM171A2 (BioGRID) [PMID 34079125]; FAM171B (BioGRID) [PMID 34079125]; FAM3C (IntAct/BioGRID) [PMID 32296183]; FAM83B (BioGRID) [PMID 34079125]; FARP1 (BioGRID) [PMID 34079125]; FERMT2 (BioGRID) [PMID 34079125]; FGD1 (BioGRID) [PMID 34079125]; FGD6 (BioGRID) [PMID 34079125]; FHIP1B (IntAct) [PMID 34882091]; FLOT1 (BioGRID) [PMID 34079125]; FLOT2 (BioGRID) [PMID 34079125]; FNDC3A (BioGRID) [PMID 34079125]; FRS2 (BioGRID) [PMID 34079125]; FTSJ1 (BioGRID) [PMID 34079125]; GAB1 (BioGRID) [PMID 34079125]; GJA1 (BioGRID) [PMID 34079125]; GJD3 (BioGRID) [PMID 34079125]; GOLGA3 (BioGRID) [PMID 34079125]; GOLGB1 (BioGRID) [PMID 34079125]; GOPC (BioGRID) [PMID 34079125].
CXADR interacts with GORASP2 (BioGRID) [PMID 34079125]; GPRIN1 (BioGRID) [PMID 34079125]; GPRIN3 (BioGRID) [PMID 34079125]; GRAMD1A (BioGRID) [PMID 34079125]; GRHPR (BioGRID) [PMID 22939629]; H1-4 (BioGRID) [PMID 34079125]; H1-5 (IntAct/BioGRID) [PMID 30021884]; HLA-A (BioGRID) [PMID 34079125]; HMOX2 (BioGRID) [PMID 34079125]; HRAS (IntAct/BioGRID) [PMID 30194290]; INF2 (BioGRID) [PMID 34079125]; IRS4 (BioGRID) [PMID 34079125]; ITGB1 (BioGRID) [PMID 34079125]; JAML (IntAct/BioGRID) [PMID 21982860]; JCAD (BioGRID) [PMID 34079125]; JPH1 (BioGRID) [PMID 34079125]; KCNB2 (BioGRID) [PMID 34079125]; KCNK3 (IntAct) [PMID 36012204]; KIAA1549 (BioGRID) [PMID 34079125]; KIF14 (BioGRID) [PMID 34079125]; KIF16B (BioGRID) [PMID 34079125]; KIRREL1 (BioGRID) [PMID 34079125]; KRAS (IntAct/BioGRID) [PMID 30194290, 30639242, 34079125]; LAMP1 (BioGRID) [PMID 34079125]; LAMP2 (BioGRID) [PMID 34079125].
CXADR interacts with LAMP3 (BioGRID) [PMID 34079125]; LAMTOR1 (BioGRID) [PMID 34079125]; LATS2 (BioGRID) [PMID 34079125]; LEMD3 (BioGRID) [PMID 34079125]; LLGL1 (BioGRID) [PMID 34079125]; LMAN1 (BioGRID) [PMID 34079125]; LMNB1 (BioGRID) [PMID 34079125]; LNX1 (BioGRID/HPRD) [PMID 12468544, 22889411]; LNX2 (BioGRID) [PMID 22889411]; LRRC1 (BioGRID) [PMID 34079125]; LRRC59 (BioGRID) [PMID 34079125]; LSG1 (BioGRID) [PMID 34079125]; LSR (BioGRID) [PMID 34079125]; LYN (BioGRID) [PMID 34079125]; LZTS2 (BioGRID) [PMID 34079125]; MACF1 (BioGRID) [PMID 34079125]; MACO1 (BioGRID) [PMID 34079125]; MAGI1 (BioGRID) [PMID 34079125]; MAL (IntAct/BioGRID) [PMID 32296183]; MAP3K21 (BioGRID) [PMID 34079125]; MAP4K4 (BioGRID) [PMID 34079125]; MAP4K5 (BioGRID) [PMID 34079125]; MAPT (IntAct) [PMID 35063084]; MARCKS (BioGRID) [PMID 34079125]; MARK1 (BioGRID) [PMID 34079125].
CXADR interacts with MARK2 (BioGRID) [PMID 34079125]; MARK3 (BioGRID) [PMID 34079125]; MARVELD2 (BioGRID) [PMID 34079125]; MB21D2 (BioGRID) [PMID 34079125]; MON2 (BioGRID) [PMID 34079125]; MPP7 (BioGRID) [PMID 34079125]; MPZL1 (BioGRID) [PMID 34079125]; MTMR1 (BioGRID) [PMID 34079125]; NAPA (IntAct) [PMID 28877994]; NAPG (IntAct) [PMID 28877994]; NBEA (BioGRID) [PMID 34079125]; NCK2 (BioGRID) [PMID 34079125]; NCOA1 (BioGRID) [PMID 15572376]; NCOR1 (BioGRID) [PMID 15572376]; NDC1 (BioGRID) [PMID 34079125]; NEBL (BioGRID) [PMID 34079125]; NECTIN2 (BioGRID) [PMID 34079125]; NF2 (BioGRID) [PMID 34079125]; NIBAN2 (BioGRID) [PMID 34079125]; NISCH (BioGRID) [PMID 34079125]; NOTCH2 (BioGRID) [PMID 34079125]; NRAS (IntAct/BioGRID) [PMID 30194290]; NSDHL (BioGRID) [PMID 34079125]; NUMB (BioGRID) [PMID 34079125]; NUMBL (BioGRID) [PMID 34079125].
CXADR interacts with NUP155 (BioGRID) [PMID 34079125]; OCLN (BioGRID) [PMID 34079125]; OGT (BioGRID) [PMID 32994395]; OSBPL8 (BioGRID) [PMID 34079125]; OTULINL (BioGRID) [PMID 31056421]; PAK4 (BioGRID) [PMID 34079125]; PALM (BioGRID) [PMID 34079125]; PALM2AKAP2 (BioGRID) [PMID 34079125]; PARD3 (BioGRID) [PMID 34079125]; PDE3B (BioGRID) [PMID 34079125]; PDXDC1 (BioGRID) [PMID 34079125]; PDZD8 (BioGRID) [PMID 34079125]; PEAK1 (BioGRID) [PMID 34079125]; PGRMC2 (BioGRID) [PMID 34079125]; PHACTR4 (BioGRID) [PMID 34079125]; PHGDH (IntAct) [PMID 28877994]; PIK3R1 (BioGRID) [PMID 34079125]; PIK3R2 (BioGRID) [PMID 34079125]; PIP5K1A (BioGRID) [PMID 34079125]; PKHD1 (BioGRID) [PMID 34079125]; PKP2 (BioGRID) [PMID 34079125]; PKP4 (BioGRID) [PMID 34079125]; PLCH1 (BioGRID) [PMID 34079125]; PLEKHA1 (BioGRID) [PMID 34079125]; PLEKHA5 (BioGRID) [PMID 34079125].
CXADR interacts with PLEKHA7 (IntAct) [PMID 28877994]; PLK1 (BioGRID) [PMID 34079125]; POTEE (BioGRID) [PMID 34079125]; PPFIA1 (BioGRID) [PMID 34079125]; PPFIBP1 (BioGRID) [PMID 34079125]; PPP1R13B (BioGRID) [PMID 34079125]; PPP1R16B (BioGRID) [PMID 34079125]; PPP1R9A (BioGRID) [PMID 34079125]; PREB (BioGRID) [PMID 34079125]; PSD3 (BioGRID) [PMID 34079125]; PSMC1 (BioGRID) [PMID 34079125]; PTPN1 (BioGRID) [PMID 34079125]; PTPN13 (BioGRID) [PMID 34079125]; PTPN14 (BioGRID) [PMID 34079125]; RAB11A (BioGRID) [PMID 34079125]; RAB11FIP1 (BioGRID) [PMID 34079125]; RAB11FIP5 (BioGRID) [PMID 34079125]; RAB2A (BioGRID) [PMID 34079125]; RAB35 (BioGRID) [PMID 34079125]; RAB3B (BioGRID) [PMID 34079125]; RAB4A (BioGRID) [PMID 34079125]; RAB5A (BioGRID) [PMID 34079125]; RAB5C (BioGRID) [PMID 34079125]; RAB7A (BioGRID) [PMID 34432599]; RAB9A (BioGRID) [PMID 34079125].
CXADR interacts with RABL3 (BioGRID) [PMID 34079125]; RAC1 (BioGRID) [PMID 31871319]; RAC2 (BioGRID) [PMID 31871319]; RAC3 (BioGRID) [PMID 31871319]; RASA3 (BioGRID) [PMID 34079125]; RASAL2 (BioGRID) [PMID 34079125]; RASSF8 (BioGRID) [PMID 34079125]; RELL1 (BioGRID) [PMID 34079125]; RHOA (BioGRID) [PMID 31871319]; RHOB (BioGRID) [PMID 31871319, 34079125]; RHOC (BioGRID) [PMID 31871319]; RHOD (BioGRID) [PMID 31871319]; RHOF (BioGRID) [PMID 31871319]; RHOG (BioGRID) [PMID 31871319]; RHOH (BioGRID) [PMID 31871319]; RHOJ (BioGRID) [PMID 31871319]; RHOQ (BioGRID) [PMID 31871319]; RHOU (BioGRID) [PMID 31871319]; RHOV (BioGRID) [PMID 31871319]; RICTOR (BioGRID) [PMID 34079125]; RND1 (BioGRID) [PMID 31871319]; RND2 (BioGRID) [PMID 31871319]; RND3 (BioGRID) [PMID 31871319]; RNF4 (BioGRID) [PMID 29180619]; ROR2 (BioGRID) [PMID 34079125].
CXADR interacts with RPN1 (IntAct) [PMID 28877994]; RPRD1B (IntAct) [PMID 28877994]; RPS27A (BioGRID) [PMID 34079125]; RPS6KA2 (BioGRID) [PMID 31678930]; RPSA (IntAct) [PMID 28877994]; RRBP1 (IntAct) [PMID 28877994]; RSPRY1 (IntAct) [PMID 28877994]; SAFB (IntAct) [PMID 28877994]; SAR1B (BioGRID) [PMID 35844135]; SCAMP1 (BioGRID) [PMID 34079125]; SCFD1 (BioGRID) [PMID 34079125]; SCRIB (BioGRID) [PMID 34079125]; SCYL3 (BioGRID) [PMID 34079125]; SDC4 (IntAct) [PMID 28877994]; SEC13 (IntAct) [PMID 28877994]; SEC22B (BioGRID) [PMID 34079125]; SEC23A (IntAct) [PMID 28877994]; SEC23B (IntAct) [PMID 28877994]; SEC24A (BioGRID) [PMID 34079125]; SEC24B (BioGRID) [PMID 34079125]; SEC24C (IntAct) [PMID 28877994]; SEC63 (BioGRID) [PMID 34079125]; SEH1L (IntAct) [PMID 28877994]; SEMA7A (IntAct) [PMID 28877994]; SENP2 (BioGRID) [PMID 34079125].
CXADR interacts with SEPHS1 (IntAct) [PMID 28877994]; SEPTIN2 (IntAct) [PMID 28877994]; SEPTIN7 (IntAct) [PMID 28877994]; SERPINH1 (IntAct) [PMID 28877994]; SET (IntAct) [PMID 28877994]; SETD1A (IntAct) [PMID 28877994]; SF1 (IntAct) [PMID 28877994]; SFPQ (IntAct) [PMID 28877994]; SGF29 (IntAct) [PMID 28877994]; SGTA (IntAct) [PMID 28877994]; SH3BP4 (BioGRID) [PMID 34079125]; SH3D19 (BioGRID) [PMID 34079125]; SH3GL1 (IntAct) [PMID 28877994]; SH3KBP1 (IntAct) [PMID 28877994]; SHB (BioGRID) [PMID 34079125]; SHISA2 (BioGRID) [PMID 34079125]; SHKBP1 (IntAct) [PMID 28877994]; SIPA1L3 (IntAct/BioGRID) [PMID 28877994, 34079125]; SLBP (IntAct) [PMID 28877994]; SLC12A2 (BioGRID) [PMID 34079125]; SLC1A5 (BioGRID) [PMID 34079125]; SLC30A1 (BioGRID) [PMID 34079125]; SLC30A6 (BioGRID) [PMID 34079125]; SLC33A1 (BioGRID) [PMID 34079125]; SLC38A2 (BioGRID) [PMID 34079125].
CXADR interacts with SLC39A6 (BioGRID) [PMID 34079125]; SLC3A2 (BioGRID) [PMID 34079125]; SLC4A7 (BioGRID) [PMID 34079125]; SLC6A15 (BioGRID) [PMID 34079125]; SLC6A8 (BioGRID) [PMID 34079125]; SLC7A5 (BioGRID) [PMID 34079125]; SMCR8 (BioGRID) [PMID 34079125]; SMN1 (IntAct) [PMID 28877994]; SMN2 (IntAct) [PMID 28877994]; SMPD4 (BioGRID) [PMID 34079125]; SMTN (IntAct) [PMID 28877994]; SNAP23 (BioGRID) [PMID 34079125]; SNAP29 (BioGRID) [PMID 34079125]; SNAP47 (BioGRID) [PMID 34079125]; SNRNP70 (IntAct) [PMID 28877994]; SNW1 (IntAct) [PMID 28877994]; SNX6 (BioGRID) [PMID 34079125]; SNX9 (IntAct/BioGRID) [PMID 28877994, 34079125]; SORBS1 (IntAct/BioGRID) [PMID 28877994, 34079125]; SORBS2 (IntAct) [PMID 28877994]; SPINT1 (IntAct) [PMID 28877994]; SPRY4 (BioGRID) [PMID 34079125]; SPTAN1 (IntAct) [PMID 28877994]; SPTBN1 (IntAct) [PMID 28877994]; SQSTM1 (IntAct) [PMID 28877994].
CXADR interacts with SRC (IntAct) [PMID 28877994]; SRPRA (BioGRID) [PMID 34079125]; SRRM2 (IntAct) [PMID 28877994]; SRRT (IntAct) [PMID 28877994]; SSR1 (IntAct) [PMID 28877994]; STBD1 (BioGRID) [PMID 34079125]; STEAP3 (BioGRID) [PMID 34079125]; STIM1 (BioGRID) [PMID 34079125]; STIM2 (BioGRID) [PMID 34079125]; STOML2 (IntAct) [PMID 28877994]; STON2 (IntAct) [PMID 28877994]; STUB1 (BioGRID) [PMID 34079125]; STX4 (BioGRID) [PMID 34079125]; STX5 (BioGRID) [PMID 34079125]; STX6 (BioGRID) [PMID 34079125]; STX7 (BioGRID) [PMID 34079125]; SYNE1 (BioGRID) [PMID 34079125]; SYNE2 (BioGRID) [PMID 34079125]; TACC1 (BioGRID) [PMID 34079125]; TBC1D10B (BioGRID) [PMID 34079125]; TEX264 (BioGRID) [PMID 34079125]; TGOLN2 (BioGRID) [PMID 35696571]; TJP1 (BioGRID) [PMID 34079125]; TJP2 (BioGRID) [PMID 34079125]; TMEM17 (IntAct/BioGRID) [PMID 26638075].
CXADR interacts with TMEM185A (IntAct/BioGRID) [PMID 26186194, 28514442]; TMEM199 (BioGRID) [PMID 34079125]; TMEM216 (IntAct/BioGRID) [PMID 26638075]; TMEM87A (BioGRID) [PMID 34079125]; TNIK (BioGRID) [PMID 34079125]; TOR1AIP1 (BioGRID) [PMID 34079125]; TRIM13 (BioGRID) [PMID 34079125]; TRIM67 (BioGRID) [PMID 36215168]; TRIP11 (BioGRID) [PMID 34079125]; TULP3 (BioGRID) [PMID 34079125]; UBA52 (BioGRID) [PMID 34079125]; UBB (BioGRID) [PMID 34079125]; UBC (BioGRID) [PMID 34079125]; UBQLN2 (BioGRID) [PMID 30442662]; UBXN4 (BioGRID) [PMID 34079125]; UBXN6 (BioGRID) [PMID 34079125]; USP54 (BioGRID) [PMID 34079125]; USP6NL (BioGRID) [PMID 34079125]; VAMP2 (BioGRID) [PMID 34079125]; VAMP3 (BioGRID) [PMID 34079125]; VANGL1 (BioGRID) [PMID 34079125]; VANGL2 (BioGRID) [PMID 34079125]; VAPA (BioGRID) [PMID 34079125]; VAPB (BioGRID) [PMID 34079125]; VEZT (BioGRID) [PMID 34079125].
CXADR interacts with VKORC1 (BioGRID) [PMID 21103663]; VPS13B (BioGRID) [PMID 34079125]; VRK2 (BioGRID) [PMID 34079125]; WDR41 (BioGRID) [PMID 34079125]; WDR6 (BioGRID) [PMID 34079125]; WDR7 (BioGRID) [PMID 34079125]; XPO1 (BioGRID) [PMID 34079125]; YES1 (BioGRID) [PMID 34079125]; YKT6 (BioGRID) [PMID 34079125]; ZC3HAV1 (BioGRID) [PMID 34079125]; ZDHHC5 (BioGRID) [PMID 34079125]; ZFPL1 (BioGRID) [PMID 34079125]; ZFYVE9 (BioGRID) [PMID 34079125].